# ANKRD53

Organism: Homo sapiens
Source: miEAA, miRTarBase mature

microRNAs (6):
hsa-miR-335-5p hsa-miR-3648 hsa-miR-3714 hsa-miR-548an hsa-miR-564 hsa-miR-6499-5p
